Disease: Congenital pyloric atresia
Species: Homo sapiens
Database: DisGeNET, all sources
UMLS: C4025327
Class: Congenital Abnormality

Score 0.1 to 0.3 (4):
- ITGB4 (integrin subunit beta 4)
- ITGA6 (integrin subunit alpha 6)
- PLEC (plectin)
- TTC7A (tetratricopeptide repeat domain 7A)

Score below 0.1, mostly text-mined (2):
COL17A1, LAMC2
